Organism: Mus musculus
Source: MSigDB 2026.2.Mm, GO biological process

Members (8):
Asph Bmp4 Casq1 Cracr2a Plcg2 Stim1 Stim2 Stimate

Set: GOBP_POSITIVE_REGULATION_OF_STORE_OPERATED_CALCIUM_CHANNEL_ACTIVITY
positive regulation of store-operated calcium channel activity
Exact source: GO:1901341
